# ZNF195 (zinc finger protein 195)

Organism: Homo sapiens
Source: ChEA3, GTEx co-expression library
Content: the 300 genes whose expression follows the factor's most closely across GTEx samples

Co-expressed genes (300):
SNHG20, ZNF721, RPAP2, TMEM161B-DT, GPHN, ZNF30, ZNF547, ZC3H8, AGK, CTBP1, ARFGEF3, TBC1D24, TDRKH-AS1, DFFB, ZNF814, CYB5R3, SLC35B4, GRIA4, ELAVL3, TTC19, GPR137C, SEPTIN10, SMIM13, RBM48, TMEM109,
PTPN21, CD99, RNF144A, PLXDC2, PWAR6, SMG1P7, POLR3F, TRIM9, CRYGS, LAPTM4A, NKAPD1, MLST8, SFXN1, GRIK2, SYT9, DISP2, ATL3, LATS2, HBP1, RAB39B, DNM3, ATXN7L3B, MAP6D1, ADAM22, RABL6,
TARBP1, VMA21, TPD52, AMER3, BRK1, INIP, VARS2, LZTS3, FAM131B, HID1, ZNF285, BRSK2, PPM1H, MAPT, PHF13, GRIPAP1, MRPL48, CENPV, CAMK2B, GTPBP10, KPTN, C10orf95-AS1, UBAP1L, CCDC102A, BEND6,
ATP6V1G2, MAPK9, RAB26, RNF112, DIAPH2, BIVM, KCNT1, FUT9, CHD7, RRAS, OIP5-AS1, KCTD6, SRGAP3, YAP1, CDH10, ARK2C, APBA2, AASDHPPT, RBM4B, CRTC3, KBTBD6, MARVELD1, MAP7D3, GDAP1, LIG4,
KCNJ9, NIPAL3, KCND2, PVALEF, CLVS2, STX1B, IQSEC3, SORBS3, CA10, TRIM46, FBXO44, ATP2B2, MANEAL, MEGF11, PPP1R3E, ADD2, TCF7L1, PAFAH1B3, C4orf33, EVL, RASGRF1, RALYL, SIDT1, FSD1L, GPR158,
SLC12A5, SCN2A, PAX6, RANBP6, ZNF75A, SLC35F3, EVC2, NRG4, RUFY2, USP45, BRI3BP, LAMB2, MYT1, SCAMP5, ZNF37A, SLC12A4, ATG4C, TRIM2, PCLO, SS18L1, NRXN2, SLC25A22, SS18L2, PPIP5K1, CAMK2N2,
CHN2, ZNF253, RIT2, ARHGDIG, KCTD8, METTL2B, BEGAIN, FOXRED1, FGF20, SH3GL2, SLC10A5, MYADM, CKMT1B, SPTBN4, NETO2, ECE2, CALN1, PDZD7, LINC01963, GPR19, TUBB4A, SMIM18, C6orf136, SNAP91, NOTCH2,
SYT4, RHBDL1, PHEX-AS1, PAK5, DDAH2, CAVIN1, CAVIN3, WDR1, SOD3, MRFAP1L1, SLAIN2, BTBD3, AVL9, STXBP5L, PTPRR, SRRM4, FGF17, TIMP2, OPCML, PTPRD, TLN1, IGSF21, MIR600HG, SPIRE2, SAMD10,
TIGD1, SLC2A11, ZBTB18, KIAA0513, TAOK3, CRTAP, KCNA1, NEURL1, SPOCK2, USP22, TMEM266, UNC80, TMEM229B, VSX1, RIPPLY2, KIF1B, SRRM3, IGLON5, UCHL5, CDK5R1, SLC10A3, TMEM178A, GALNT13, WASF2, STXBP1,
VGLL4, MAPK7, TPRN, MTMR7, DCLRE1A, NECAP1, PRPF38B, ACTL6B, KBTBD11, SLC6A7, PNPT1, STMN2, CAMK4, CACNA1B, PURG, LINC01284, PWWP2A, AAK1, GRM1, SLC8A2, CELF4, TMEM163, TMEM43, DNAJC12, TTBK1,
TRIM67, EML6, CNKSR2, MGAT3, CACNB4, GABRB2, HSPG2, CLASP2, GABRD, ST18, TMEM120B, MAPK8IP2, SV2A, CACNG2, PABPC1L2A, AP3B2, DIRAS2, UPF3B, ARHGAP21, HPDL, RNH1, RGS17, ARHGAP10, CPLX2, CLSTN3,
ATF7, HTR5A, MAPK8IP3, AGPAT3, CRTC1, ATP6V0E2, SYT3, ZFYVE28, GALNT9, C2CD5, RSAD1, ZNF605, B4GALNT1, KCNAB3, AFG3L1P, FAM131C, ATP13A2, STAM-DT, GPR162, RAB15, RSU1, ARHGAP1, C8orf88, ZNF549, KANK2
